GO term: positive regulation of immunoglobulin production in mucosal tissue
Species: Mus musculus
Database: Gene Ontology annotations
Description: Any process that activates or increases the frequency, rate or extent of immunoglobulin production in mucosal tissue.
Identifier: GO:2000558
Synonyms: positive regulation of antibody production in mucosal tissue
Parent terms: is a positive regulation of immunoglobulin production; is a positive regulation of immunoglobulin mediated immune response; is a regulation of immunoglobulin production in mucosal tissue
Regulates: positively regulates immunoglobulin production in mucosal tissue
Aspect: biological process
Evidence codes: IDA direct assay; IMP mutant phenotype

Genes annotated directly (2):
- 6030468B19Rik (RIKEN cDNA 6030468B19 gene): involved in, IMP PMID:28978694
- Xcl1 (chemokine (C motif) ligand 1): involved in, IDA PMID:9973465
